# actin filament branching

Organism: Schizosaccharomyces pombe
Source: Gene Ontology annotations
Aspect: biological process
Evidence codes: EXP inferred from experiment; IMP mutant phenotype

The formation of daughter actin filament branches at an angle on the sides of preexisting mother filaments.

Genes annotated directly (8):
- arc4 (ARP2/3 actin-organizing complex subunit Arc4): involved in, EXP PMID:38448439
- arc5 (ARP2/3 actin-organizing complex subunit Arc5): involved in, EXP PMID:38448439
- arp2 (ARP2/3 actin-organizing complex actin-related protein subunit Arp2): involved in, EXP PMID:38448439
- arp3 (ARP2/3 actin-organizing complex actin-related protein subunit Arp3): involved in, EXP PMID:38448439
- wsp1 (actin assembly factor): involved in, IMP PMID:15615784
- arc1 (ARP2/3 actin-organizing complex WD repeat subunit Sop2): involved in, EXP PMID:38448439
- arc3 (ARP2/3 actin-organizing complex subunit Arc21): involved in, EXP PMID:38448439
- arc2 (ARP2/3 actin-organizing complex subunit Arc34): involved in, EXP PMID:38448439

Identifier: GO:0090135
Parent terms: is a actin filament organization
